positive regulation of cell proliferation in bone marrow
Canis lupus familiaris, Gene Ontology annotations

A process that activates or increases the frequency, rate or extent of cell proliferation in the bone marrow.

Identifier: GO:0071864
Synonyms: positive regulation of bone marrow cell proliferation; up regulation of cell proliferation in bone marrow; up-regulation of cell proliferation in bone marrow; upregulation of cell proliferation in bone marrow
Parent terms: is a positive regulation of cell population proliferation; is a regulation of cell proliferation in bone marrow
Regulates: positively regulates cell proliferation in bone marrow
Aspect: biological process
Evidence codes: IEA electronic annotation

Genes annotated directly (1):
- LEF1 (lymphoid enhancer binding factor 1): involved in, IEA
